# abnormal termination of RNA polymerase II transcription at tDNA

Organism: Schizosaccharomyces pombe
Source: PomBase single-locus phenotype annotations

A cellular process phenotype observed in the vegetative growth phase of the life cycle in which the termination of transcription by RNA polymerase II at tRNA genes (tDNA) is abnormal.

Genes whose perturbation gives this phenotype (1):
- dcr1 (dicer): dcr1delta (deletion, Chromatin immunoprecipitation experiment) PMID:25417108

Identifier: FYPO:0004813
Synonyms: abnormal RNA polymerase II transcription termination at tDNA; abnormal termination of RNA polymerase II transcription at tDNA during vegetative growth
Parent terms: is a abnormal termination of RNA polymerase II transcription
